GO term: tripeptide transmembrane transporter activity
Species: Arabidopsis thaliana
Database: Gene Ontology annotations
Description: Enables the transfer of a tripeptide, a compound containing three amino acids linked together by peptide bonds, from one side of a membrane to the other.
Identifier: GO:0042937
Parent terms: is a oligopeptide transmembrane transporter activity
Aspect: molecular function
Evidence codes: IBA biological aspect of ancestor; IDA direct assay; IEA electronic annotation; IGI genetic interaction

Genes annotated directly (5):
- AT5G46040 (Major facilitator superfamily protein): enables, IEA; IBA
- PTR1 (peptide transporter 1): enables, IDA PMID:15500465; IBA
- PTR2 (peptide transporter 2): enables, IDA PMID:7656990
- PTR3 (peptide transporter 3): enables, IGI with SGD:S000001801 PMID:17143616; IEA; IBA
- PTR5 (peptide transporter 5): enables, IBA

Genes annotated directly: enables, IEA (12):
AT3G54450 AT2G40460 AT1G22550 AT1G72140 AT5G14940 AT1G22570 AT3G53960 AT1G72120 AT1G72130 AT1G72125 AT1G22540 AT2G37900
